lateral zone of dorsal telencephalon
Danio rerio, Alliance of Genome Resources curated wild-type expression

Telencephalic nucleus which is laterally located and surrounds the central zone of dorsal telencephalon. From Neuroanatomy of the Zebrafish Brain.

Identifier: ZFA:0000536
Synonyms: area dorsalis telencephali, zona lateralis; Dl; lateral zone of D; lateral zone of dorsal telencephalic area
Parent terms: is a telencephalic nucleus; part of dorsal telencephalon
Aspect: zebrafish anatomy

Genes expressed here (46):
- hsd3b1 (hydroxy-delta-5-steroid dehydrogenase, 3 beta- and steroid delta-isomerase 1): (Adult, RNA in situ) PMID:29486070
- id2a (inhibitor of DNA binding 2a): (Adult, RNA in situ) PMID:26107416
- pcdh19 (protocadherin 19): (Adult, RNA in situ) PMID:25612302
- gmfb (glia maturation factor, beta): (Adult, RNA in situ) PMID:29655639
- septin5b (septin 5b): (Adult, RNA in situ) PMID:28261064
- kiss1ra (KISS1 receptor a): (Adult, immunohistochemistry) PMID:31471710
- hsd3b2 (hydroxy-delta-5-steroid dehydrogenase, 3 beta- and steroid delta-isomerase 2): (Adult, RNA in situ) PMID:29486070
- gfra1b (gdnf family receptor alpha 1b): (Adult, RNA in situ) PMID:20572899
- adipor1b (adiponectin receptor 1b): (Adult, RNA in situ) PMID:30843204
- hrh3 (histamine receptor H3): (Adult, RNA in situ) PMID:32743878
- alpl (alkaline phosphatase, biomineralization associated): (Adult, RNA in situ) PMID:32770041
- slc17a6a (solute carrier family 17 member 6a): (Adult, RNA in situ) PMID:25145867
- cyp17a2 (cytochrome P450, family 17, subfamily A, polypeptide 2): (Adult, RNA in situ) PMID:29486070
- septin3 (septin 3): (Adult, RNA in situ) PMID:28261064
- cyp21a2 (cytochrome P450 family 21 subfamily A member 2): (Adult, RNA in situ) PMID:29486070
- bhlhe40 (basic helix-loop-helix family, member e40): (Adult, RNA in situ) PMID:25556858
- id3 (inhibitor of DNA binding 3): (Adult, RNA in situ) PMID:26107416
- mchr1b (melanin-concentrating hormone receptor 1b): (Adult, RNA in situ) PMID:19827161
- ghsrb (growth hormone secretagogue receptor b): (Adult, RNA in situ) PMID:20138234
- ghsra (growth hormone secretagogue receptor a): (Adult, RNA in situ) PMID:20138234
- septin8b (septin 8b): (Adult, RNA in situ) PMID:28414113
- pou3f3b (POU class 3 homeobox 3b): (Adult, RNA in situ) PMID:25556858
- id4 (inhibitor of DNA binding 4): (Adult, RNA in situ) PMID:26107416
- fosab (Fos proto-oncogene, AP-1 transcription factor subunit b): (Adult, RNA in situ) PMID:25145867
- septin5a (septin 5a): (Adult, RNA in situ) PMID:28261064
- fdx1 (ferredoxin 1): (Adult, RNA in situ) PMID:29486070
- cyp11a1.1 (cytochrome P450 family 11 subfamily A member 1, tandem duplicate 1): (Adult, RNA in situ) PMID:29486070
- fdx1b (ferredoxin 1b): (Adult, RNA in situ) PMID:29486070
- id1 (inhibitor of DNA binding 1, HLH protein): (Adult, RNA in situ) PMID:26107416
- cyp11a1.2 (cytochrome P450 family 11 subfamily A member 1, tandem duplicate 2): (Adult, RNA in situ) PMID:29486070
- adcyap1b (adenylate cyclase activating polypeptide 1b): (Adult, immunohistochemistry) PMID:29535004
- zbtb18 (zinc finger and BTB domain containing 18): (Adult, RNA in situ) PMID:25556858; (Adult, RNA in situ) PMID:26107416
- pin1 (peptidylprolyl cis/trans isomerase, NIMA-interacting 1): (Adult, immunohistochemistry) PMID:28426725
- lrrtm4l1 (leucine rich repeat transmembrane neuronal 4 like 1): (Adult, RNA in situ) PMID:40183503
- gad1b (glutamate decarboxylase 1b): (Adult, RNA in situ) PMID:25145867
- id2b (inhibitor of DNA binding 2b): (Adult, RNA in situ) PMID:26107416
- dre-mir-153a (microRNA 153a): (Adult, RNA in situ) PMID:17711588
- septin8a (septin 8a): (Adult, RNA in situ) PMID:28414113
- dre-mir-222 (microRNA 222): (Adult, RNA in situ) PMID:17711588
- cyp17a1 (cytochrome P450 family 17 subfamily A member 1): (Adult, RNA in situ) PMID:29486070
- ar (androgen receptor): (Adult, RNA in situ) PMID:18816841
- adipor2 (adiponectin receptor 2): (Adult, RNA in situ) PMID:30843204
- hcrt (hypocretin neuropeptide precursor): (Adult, RNA in situ) PMID:19966231
- adipor1a (adiponectin receptor 1a): (Adult, RNA in situ) PMID:30843204
- cyp11c1 (cytochrome P450, family 11, subfamily C, polypeptide 1): (Adult, RNA in situ) PMID:29486070
- dre-mir-221 (microRNA 221): (Adult, RNA in situ) PMID:17711588
